Organism: Homo sapiens
Source: MSigDB 2026.2.Hs, GO biological process

Members (15):
- MYOZ1 (myozenin 1)
- MSTN (myostatin)
- ASB2 (ankyrin repeat and SOCS box containing 2)
- MYOC (myocilin)
- ACTN3 (actinin alpha 3)
- CAMK2G (calcium/calmodulin dependent protein kinase II gamma)
- CAMK2B (calcium/calmodulin dependent protein kinase II beta)
- MYOZ3 (myozenin 3)
- MIR499A (microRNA 499a)
- MYMK (myomaker, myoblast fusion factor)
- TRIM63 (tripartite motif containing 63)
- MIR208B (microRNA 208b)
- MYOZ2 (myozenin 2)
- CFLAR (CASP8 and FADD like apoptosis regulator)
- IGFBP5 (insulin like growth factor binding protein 5)

Gene set: GOBP_SKELETAL_MUSCLE_ADAPTATION
skeletal muscle adaptation
Exact source: GO:0043501
